GO term: regulation of branching involved in salivary gland morphogenesis by epithelial-mesenchymal signaling
Species: Mus musculus
Database: Gene Ontology annotations
Description: Any process that modulates the rate, frequency, or extent of salivary gland branching as a result of the transfer of information from the epithelial cells to the mesenchymal cells of the salivary gland.
Identifier: GO:0060683
Synonyms: regulation of branching involved in salivary gland morphogenesis by epithelial-mesenchymal signalling
Parent terms: is a epithelial-mesenchymal cell signaling; is a regulation of branching involved in salivary gland morphogenesis
Aspect: biological process
Evidence codes: IMP mutant phenotype

Genes annotated directly (1):
- Pdgfa (platelet derived growth factor, alpha): acts upstream of or within, IMP PMID:18559345
